GO term: ascospore-type prospore nucleus
Species: Nakaseomyces glabratus CBS 138
Database: Gene Ontology annotations
Description: Any nucleus that is part of a ascospore-type prospore.
Identifier: GO:1905754
Synonyms: cell nucleus of ascospore-type prospore; nucleus of ascospore-type prospore
Parent terms: is a nucleus; part of ascospore-type prospore
Aspect: cellular component
Evidence codes: IEA electronic annotation

Genes annotated directly (1):
- CAGL0J00605g: located in, IEA
